# proline biosynthetic process

Organism: Homo sapiens
Source: Harmonizome dataset GO Biological Process Annotations
Set type: biological process
Association: gene-biological process associations from curated gene annotations
Measurement: association by literature curation

The chemical reactions and pathways resulting in the formation of proline (pyrrolidine-2-carboxylic acid), a chiral, cyclic, nonessential alpha-amino acid found in peptide linkage in proteins. (Gene Ontology, GO_0006561)

Genes (7):
ALDH18A1 ALDH4A1 NOXRED1 OAT PYCR1 PYCR2 PYCR3

Link: http://amigo.geneontology.org/amigo/term/GO:0006561
